mevalonate kinase activity
Canis lupus familiaris, Gene Ontology annotations

Catalysis of the reaction: (R)-mevalonate + ATP = (R)-5-phosphomevalonate + ADP + 2 H+.

Identifier: GO:0004496
Parent terms: is a kinase activity; is a phosphotransferase activity, alcohol group as acceptor
Aspect: molecular function
Evidence codes: IBA biological aspect of ancestor; IEA electronic annotation

Genes annotated directly (1):
- MVK (mevalonate kinase): enables, IEA; IBA
